# Activation of GABAB receptors

Organism: Homo sapiens
Source: miEAA, miRPathDB Reactome mature

microRNAs (6):
hsa-miR-6816-3p, hsa-miR-331-3p, hsa-miR-8080, hsa-miR-1287-5p, hsa-miR-584-5p, hsa-miR-212-3p
